Organism: Bos taurus
Source: Gene Ontology annotations
Aspect: biological process
Evidence codes: IDA direct assay; IEA electronic annotation; ISS sequence or structural similarity

Genes annotated directly (4):
- CD9 (CD9 molecule): involved in, IEA; ISS
- P00974: involved in, IDA PMID:1378406
- PRKG1 (protein kinase cGMP-dependent 1): involved in, ISS
- TMX1 (thioredoxin related transmembrane protein 1): involved in, ISS; IEA

Genes annotated directly: involved in, IEA (6):
- A0AAF6ZA83
- ADAMTS18 (ADAM metallopeptidase with thrombospondin type 1 motif 18)
- ALOX12 (arachidonate 12-lipoxygenase, 12S type)
- PRKCD (protein kinase C delta)
- SERPINE2 (serpin family E member 2)
- SH2B3 (SH2B adaptor protein 3)

GO term: negative regulation of platelet aggregation
Any process that decreases the rate, frequency or extent of platelet aggregation. Platelet aggregation is the adhesion of one platelet to one or more other platelets via adhesion molecules.
Identifier: GO:0090331
Parent terms: is a negative regulation of platelet activation; is a negative regulation of homotypic cell-cell adhesion; is a regulation of platelet aggregation
Regulates: negatively regulates platelet aggregation
